TGIF2 (TGFB induced factor homeobox 2)
Homo sapiens, ChEA3 tissue library, retina

Content: genes co-expressed with the factor in samples of this tissue

Co-expressed genes (300):
PLCG1, JADE3, ZNF45, IPO5P1, CASP2, ZNF266, AMER1, OGT, MORC2, CTPS2, PBX4, MTCL2, ANKFY1, EIF3L, TMSB15B, DCAF7, TTI1, TEAD2, RIBC2, ADNP, GMIP, BRME1, SMC1A, MED12, CNTROB,
NONO, ZNF551, PHF6, ZNF682, AMOT, USP43, DNMT3B, HMGB3, LSM14B, MED1, RBBP9, KHNYN, LRRC3, C20orf96, RBM41, ANKHD1-EIF4EBP3, ZNF587B, PLEKHG2, ZNF137P, SRSF6, JPT2, RRP7BP, ZNF133, ZBED4, RGL4,
HAUS5, ZNF610, TTC28, MSL1, RBMX, GPR173, SS18L1, ZNF235, POLG2, CTNND1, ZNF711, UBE2G1, ZC4H2, MCM3AP, KLF13, NUP62CL, YPEL1, NINL, H1-0, SPIN4, STX16-NPEPL1, CSNK2A1, RNF24, CCDC93, CLCN5,
ZNF473, ZNF558, BLTP2, ZNF182, DPY19L3, MIEF1, RPAIN, CTA-246H3.11, ASXL1, CTDSP2, NUDT11, CDK5RAP3, RTL6, ZNF69, SLC7A3, ERCC3, ZNF550, LOC102724594, PAXBP1, GOLGA2P7, RADX, UBTD2, SNRNP70, PLCXD1, MKS1,
DONSON, ZBTB33, NARF, PPP4R1L, TOP3B, CASK, C21orf91, RNFT1, RTL5, LPAR2, SMARCD1, RAB11FIP1P1, MBTD1, ZIC3, MTMR4, TMEM185A, AF011889.5, ACTR5, IST1, ZNF565, RP11-15H20.8, ZNF738, CBX2, NSUN5P1, CHD3,
CARD8, ZBTB5, MUM1, PI4KAP2, CASC3, ZNF343, CCDC117, ZMYM3, FAM217B, CTD-2561J22.3, BCORL1, NIPSNAP1, RPL26, SRRD, PITPNB, PKNOX1, HNRNPA1, CTD-2583A14.11, DHX33, PABPN1, ABCD4, TMSB15A, ZNF280C, HIC2, ZNF778,
BTG3, STRADA, ZNF664, DRICH1, ZNF146, BRPF3, CMIP, LTN1, DDX39B, PBX2, CTC-559E9.6, TRO, ZFP90, MAGED4, CHKB, SNRPD3, DCAF12, KRABD4, E2F1, ZNF232, RNF114, SRRM2, SPCS2, HDHD5, SMARCE1,
FNBP1L, RPS4X, ZNF320, VANGL2, HDAC8, ILF3, PRR14L, LAS1L, MAP4K4, MIDN, MAPRE1, MEX3C, ZNF223, WDR82, RP11-242D8.3, SCML2, MT-CO3, SIN3B, CBY1, RPL39, DERL3, INTS6L, PNN, ZNF20, HEATR6,
CTD-2027I19.2, ST8SIA2, MGME1, TNRC6A, CDK5RAP2, OLIG2, EPN2, LL22NC03-80A10.6, DYNLT1, SREBF2, IGF2BP1, DGCR8, PI4KAP1, METTL16, SUMO2, EDC3, CENPVL1, RP11-141O19.1, AC240274.1, FOXO4, FAM156A, CBX1, LUC7L3, ANO8, SPRY3,
H2BW2, DHX40, CSNK1E, MAGED4B, ERVK3-1, NUP50, EFNB3, WASF1, TEX14BP, TGIF2-RAB5IF, INTS3, MEX3A, ACACA, RIMKLB, UBTF, BNIP3P15, BRD2, PCED1A, HIP1, ACIN1, SCAF4, NCBP3, TTLL3, ZNF528, RPS11,
ZNF618, BNIP3P26, ZCCHC14, SLC25A17, RTL10, HMGXB4, ZNF749, SP1, ZNF740, SRSF1, CD24, ARMCX3, CCNL2, CH17-5A7.1, DDX17, LUC7L, ZNF74, RALGAPA2, FUS, MAGEA8, CYP2D6, USP27X, PIGA, ZSCAN2, NRAS,
C18orf54, ZNF559, PARD6G, MTA3, NAA40, LL0XNC01-116E7.1, CELF1, TRAF4, RCC2, HNRNPA1L3, NFATC2IP, ZMAT1, MED14, ZNF552, ZNF211, TEKT1, TSLIG3B, L3MBTL3, UBFD1, ZNF846, RP11-258C19.4, NCOA5, FMNL2, SMAD4, KLF11
